vinorelbine pharmacodynamics pathway
Homo sapiens, Rat Genome Database Pathway Ontology annotations

The pathway of vinorelbine-target interaction and of the biochemical or physiological responses to drug. The drug interacts with tubulin and disrupts microtubules function, particularly those at the mitotic spindle. Genetic variations can cause differences in the response of the organism to the drug.

Identifier: PW:0001684
Parent terms: is a vinorelbine drug pathway
Evidence codes: EXP inferred from experiment

Genes annotated directly: EXP from SMPDB (11):
- ABCC3 (ATP binding cassette subfamily C member 3)
- TUBB1 (tubulin beta 1 class VI)
- CDKN1A (cyclin dependent kinase inhibitor 1A)
- ABCB1 (ATP binding cassette subfamily B member 1)
- RALBP1 (ralA binding protein 1)
- CYP3A4 (cytochrome P450 family 3 subfamily A member 4)
- ABCC1 (ATP binding cassette subfamily C member 1 (ABCC1 blood group))
- ABCC2 (ATP binding cassette subfamily C member 2)
- TUBA1B (tubulin alpha 1b)
- TP53 (tumor protein p53)
- ABCC10 (ATP binding cassette subfamily C member 10)
